# prp4

Organism: Homo sapiens
Source: Harmonizome dataset GeneRIF Biological Term Annotations
Set type: biological term
Association: gene-biological term associations from literature-supported statements describing functions of genes
Measurement: association by literature curation

Genes (9):
TTK, NCOR1, PRP4K, PRPF6, MAD1L1, MAD2L1, PRPF31, PRPF4, KLF13
